Organism: Escherichia coli K-12
Source: Gene Ontology annotations
Aspect: biological process
Evidence codes: IDA direct assay

Genes annotated directly (1):
- mntH (Mn(2(+)):H(+) symporter): involved in, IDA PMID:10844693

GO term: manganese import into cell
The directed movement of mangnanese ions from outside of a cell into a cell.
Identifier: GO:0140967
Parent terms: is a manganese ion transmembrane transport; is a inorganic cation import across plasma membrane
